GO term: dUMP catabolic process
Species: Sus scrofa
Database: Gene Ontology annotations
Description: The chemical reactions and pathways resulting in the breakdown of dUMP, deoxyuridine (5'-)monophosphate.
Identifier: GO:0046079
Synonyms: dUMP breakdown; dUMP catabolism; dUMP degradation
Parent terms: is a pyrimidine deoxyribonucleoside monophosphate catabolic process; is a pyrimidine deoxyribonucleotide catabolic process; is a dUMP metabolic process
Aspect: biological process
Evidence codes: IEA electronic annotation

Genes annotated directly: involved in, IEA (5):
DPYS NT5C NT5M UPP2 DPYD
